Organism: Canis lupus familiaris
Source: Gene Ontology annotations
Aspect: biological process
Evidence codes: IBA biological aspect of ancestor; IEA electronic annotation

Genes annotated directly (4):
- ASAH2 (N-acylsphingosine amidohydrolase 2): involved in, IEA; IBA
- ASAH1 (N-acylsphingosine amidohydrolase 1): involved in, IEA
- ACER1 (alkaline ceramidase 1): involved in, IBA; IEA
- ACER2 (alkaline ceramidase 2): involved in, IEA

Further genes annotated to more specific terms (12):
GALC GBA1 GBA2 GBA3 GLB1 GM2A HEXA HEXB NEU1 NEU2 NEU3 NEU4

GO term: ceramide catabolic process
The chemical reactions and pathways resulting in the breakdown of ceramides, any N-acetylated sphingoid.
Identifier: GO:0046514
Synonyms: ceramide breakdown; ceramide catabolism; ceramide degradation
Parent terms: is a ceramide metabolic process; is a sphingolipid catabolic process
Child terms with annotated genes: ganglioside catabolic process (8); glycosylceramide catabolic process (4)
